Organism: Homo sapiens
Source: Harmonizome dataset DGIdb Drug Targets 2026
Set type: drug
Association: protein-drug associations by data aggregation and curation
Measurement: association by data aggregation

Genes (42):
AURKC AURKB AURKA NEK4 SRPK1 CSNK1G2 HIPK4 DYRK3 CDK19 CAMK2D BRSK1 MELK CAMK2G CAMK2B MKNK2 EPHA2 IRAK1 MAP3K20 MAPK13 TYRO3 FRK MINK1 CDK8 SLK PLK4
PRKD2 PTK2 IRAK4 PRKCD CHEK2 RPS6KB1 ROS1 CLK4 ROCK2 NTRK3 NTRK2 CDK1 RET PDGFRB MET KIT KDR

Set: SNS-314
Link: https://dgidb.org/results?searchType=drug&searchTerms=SNS-314
